# intracellular glucose homeostasis

Organism: Xenopus laevis
Source: Gene Ontology annotations
Aspect: biological process
Evidence codes: IEA electronic annotation; ISS sequence or structural similarity

A homeostatic process involved in the maintenance of a steady state level of glucose within a cell.

Genes annotated directly (3):
- foxo1.L (forkhead box O1 L homeolog): acts upstream of or within, ISS PMID:22510882
- foxk2.L (forkhead box K2 L homeolog): acts upstream of or within, ISS
- pik3r1.S (phosphoinositide-3-kinase regulatory subunit 1 S homeolog): acts upstream of or within, ISS

Genes annotated directly: acts upstream of or within, IEA (6):
- hkdc1.L (hexokinase domain containing 1 L homeolog)
- hkdc1.S (hexokinase domain containing 1 S homeolog)
- hk3.S (hexokinase 3 S homeolog)
- hk1.L (hexokinase 1 L homeolog)
- hk3.L (hexokinase 3 L homeolog)
- gck.L (glucokinase (hexokinase 4) L homeolog)

Further genes annotated to more specific terms (1):
usf1.S

Identifier: GO:0001678
Synonyms: cell glucose homeostasis; cellular glucose homeostasis
Parent terms: is a glucose homeostasis; is a intracellular chemical homeostasis
Child terms with annotated genes: cellular response to glucose stimulus (1)
